# Reduced erythrocyte bisphosphoglycerate mutase activity

Organism: Homo sapiens
Source: Human Phenotype Ontology gene annotations

Activity or concentration of bisphosphoglycerate mutase (BPGM; EC 5.4.2.4;) in red blood cells below the lower limit of normal. BPGM is a multifunctional enzyme specifically found in red blood cells that synthesizes 2,3-diphosphoglycerate through its synthase activity and degrades it through its phosphatase activity.

Genes with this phenotype in their diseases (1):
- BPGM (bisphosphoglycerate mutase): hemolytic anemia due to diphosphoglycerate mutase deficiency (OMIM:222800, 1/1)

Identifier: HP:6000557
Parent terms: is a Abnormal erythrocyte enzyme concentration or activity
